Viremia
Homo sapiens, DisGeNET, all sources

UMLS: C0042749
Class: Disease or Syndrome

Score 0.3 or more (1):
- IFNA2 (interferon alpha 2)

Score 0.1 to 0.3 (1):
GPT

Score below 0.1, mostly text-mined (54):
AGRP, ARTN, CD9, HLA-B, IFNA1, IFNA13, TMED2, TPPP, CHP1, NRSN1, H3P19, IFNG, PDCD1, ERVK-6, HAVCR2, IFNL3, ERVK-32, ACTG1, ADCYAP1, ALB, BST2, CD38, CCR5, COX8A, CRP,
ATN1, FLNA, FSHMD1A, HLA-C, HLA-DQA1, IFNGR2, IL2, IL7R, LAG3, PAEP, ENPP1, RPL5, CCL2, SRY, TRIM21, UBE2B, VEGFA, SOCS1, SAMHD1, SLC17A5, PLCE1, CWC15, BACH2, GGTLC1, SLCO6A1,
BMPER, GSTK1, TRV-AAC1-5, LOC102724197
